# Breast_Cicatiello04_18genes

Organism: Homo sapiens
Source: GeneSigDB
Tissue: Breast
Study organism: Human
Platform: Custom cDNA Array
Source paper: PMID 15171711, Table41

Table 4 List of genes characterized by divergent expression profiles in estrogen-stimulated ZR-75ú1 cells and serum stimulated human fibroblasts aThe expression data from serum-stimulated fibroblasts were from Iyer et al. 1999 (http://genome-www.stanford.edu/serum/); bUniGene cluster number; cGenBank Accession number; destrogen-responsive gene cluster (Fig. 2); ePearson?s correlation coefficient  calculated as described in the legend of Table 3. A threshold value of ?0.40 was selected arbitrarily  following visual inspection of the data; ffunction assigned according to Gene Ontology categories from LocusLink and/or GeneCards databases

Genes (18):
AKAP1, BAK1, BLVRB, CLDN4, CTSD, FAM107B, FDFT1, G6PD, HMGCR, ITGAE, ME1, PCK2, PCM1, RXRA, SQLE, TKT, TPD52L1, WARS1
